Organism: Homo sapiens
Source: ChEA3, GTEx co-expression library
Content: the 300 genes whose expression follows the factor's most closely across GTEx samples

Co-expressed genes (300):
LMTK1, TMPRSS5, SECISBP2L, SORCS1, SHC4, FOXD3, BMP8B, FOXD3-AS1, ITGB8, LGI4, SEMA3B, PMP22, GAS2L3, HSPA12A, SLC25A48, CADM4, ARHGEF10, GAL3ST1, PRIMA1, NEK1, IL1RAPL1, PLEKHA4, MIA, EGFL8, PRX,
KANK4, LCTL, CLDN19, DCLK3, KIF19, CHL1-AS2, CDH19, COL28A1, SOX8, CAHM, APOD, WNT6, EPB41L2, ENTPD2, NCMAP, S100B, PLXNB3, PTPDC1, DRP2, ZNF536, KCNMB4, ARHGAP19, LMO7DN, ARHGAP39, INF2,
PLLP, SH3TC2, ANGPTL7, GFRA3, OR6B2, MPZ, BIRC7, CHL1, ASPA, RTKN, DHH, EHBP1, ITGA6, NRBP2, ITGB4, SYT10, CHL1-AS1, PRRG3, VWA1, ABCA2, TAFA5, AHNAK, NGFR, ARHGEF37, SORCS2,
KCNK12, CNTF, QKI, KIAA1755, PMP2, LMO7DN-IT1, GLI1, MAPK8IP1, THSD7A, ENPP6, SFRP5, MIR657, GAB1, LHPP, SH3TC2-DT, ADD3, LINC02529, OR6B3, SEMA4C, SLC2A1, SEMA5A, SCN7A, SPTBN5, CNP, GJC3,
ABCA8, FAM178B, INSC, MICALL2, IL17B, LINC01310, LINC02473, SPTBN1, SLITRK2, LRRC8B, SH3PXD2A, CMTM5, FA2H, FIGN, STARD13, EXTL1, ZEB2, XKR4, ADAMTS14, ZCCHC24, SBSPON, LINC02567, BBS2, ST6GALNAC2, MVB12B,
AHR, TMOD2, SEC14L5, POLR2F, FMNL2, TJP1, FUT8, EMILIN3, COL6A4P1, PRELID3A, ZDHHC8, TTYH2, RBM11, GPR137B, PAPLN, CEP97, CYP2U1, CASKIN2, SVIP, TMEM215, PHLDB1, PDZD2, RAP1GDS1, GLDN, GPM6B,
LINC00639, ENDOD1, ITPRID2, CHADL, IL9, FGF1, TSC22D4, PACS2, LMCD1-AS1, TMEM132B, RFTN2, PTCH1, GSN-AS1, NKAIN2, BEST1, SMCO3, SLC35F1, SAP30BP, MAP4, SHH, PRMT2, IGSF11, SPAG9, TBCB, RNF13,
MATN3, MYCN, AKAP19, HCG23, GRIK3, EXOSC10, SESN3, IL34, UGT8, PRICKLE1, PRKCA, DLEU7, C1orf198, FNTA, TSPAN15, FGD5-AS1, USP53, PEX5L, NDRG1, FOXD2, CLCN2, EFS, LRRC4C, LPAR1, KIF13B,
COL9A3, FMNL3, CYB5R2, FLNB, MBP, ERBB3, CDH7, TNS3, NRXN1, PPP1R9A, SFSWAP, AFAP1L2, NIM1K, LINC01028, RHBDF1, LINC01608, FAHD2CP, ABCA10, MAP4K5, MAG, POGK, CUEDC2, PHLDA3, ANKRD65, SNX24,
NRIP2, GPR173, GMFB, POU3F2, PLP1, PTPRU, C12orf76, FRS2, BCAS1, TUBA1A, PLEKHB1, FEZ1, IGFBP6, C1QL1, PSRC1, EGR2, OGFRL1, LMBRD1, ADARB2, NCAM2, RGL1, PLEC, TBC1D9B, DYNC1LI2, SCRN1,
SAMHD1, CLIP2, FER, VIT, NLGN3, FGFBP2, MTMR10, PSMG3-AS1, PAAF1, LINC03122, HERC2P9, USP46, BICD1, NKX6-2, BDNF-AS, TLE1, MIR4500HG, METRN, GFRA1, CDK19, FAXDC2, CAB39L, ARHGEF26, IGIP, FAM120C,
PCBP4, NKAIN3, SEMA6D, PUF60, TLDC2, PIK3R1, TAB1, ITPK1, TERF1, CNTN2, JAKMIP2, QTMAN, ZNF708, TMC7, MRPS31P5, CLDND1, FOXE3, GALC, SLC44A1, DDHD2, FRMD5, ZFYVE16, NCAM1, PLAAT3, GJC2

Transcription factor: SOX10 (SRY-box transcription factor 10)
